E2F4_ENCODE
Homo sapiens, Enrichr library ENCODE and ChEA Consensus TFs from ChIP-X

Set type: target genes near binding peaks of a transcription factor in ChIP experiments

Genes (710):
PTMA, NUCKS1, EXO1, CIT, CSTF3, GMPS, MSH3, LMF2, ITGB3BP, DLGAP5, LMBRD2, CDC7, SPC24, APLF, SLC16A1, TMPO, MRPS18C, CC2D1A, POLD1, HMGB1, LARP7, KPNB1, FANCL, PEX19, SKA1,
PDS5B, PAN2, ASPM, TMEM107, AURKB, CDC6, SNRPD1, SRSF1, FOXN2, CDC45, PRIM1, CDCA3, SAE1, RPUSD1, TROAP, OARD1, CIP2A, CDK1, IFT140, CASP8AP2, PARP2, CHERP, PPWD1, DDX39B, HNRNPUL2,
YME1L1, ZNF143, PBX3, SUPT16H, LRTOMT, KCTD9, MASTL, CHTF18, ZNF367, H2BC15, DIDO1, PPIA, GXYLT1, MTF2, TATDN3, SMC4, SLBP, BRD8, NUSAP1, PLAA, CDK5RAP2, BUB1B, NHLRC2, TCEA1, YEATS4,
FBXL20, RAD21, PIH1D1, PABIR2, TUBA1B, CKAP2, GINS3, CCNG2, TRMT6, NEU1, RFC1, LSM4, LRRC57, MSH2, AP4M1, XRCC5, MELK, VRK1, H2BC11, CCNE1, VRK3, NOLC1, TTC7A, MCM2, IQGAP3,
SKP2, ARL6IP6, ATAD5, NCAPH, TSSC4, HAT1, CDK5RAP3, SMYD4, PPP1R7, SMC2, ORC1, CLSPN, CAND1, NEK2, POC5, SRSF3, DCP2, LSM3, CTCF, MCM4, BARD1, CCP110, KIAA0825, SIVA1, CHAF1A,
SF3B3, ASF1B, EIF2S2, NFATC2IP, CDKN2C, KMT5C, GINS2, CHRAC1, EED, HNRNPA0, PPM1D, PRC1, TIMELESS, SRSF2, H2AC14, SOCS4, MYO9B, PGP, RAD54B, FANCD2, PCNT, SPDL1, USP1, RIF1, MBD4,
CENPP, CCDC15, KIF18A, DCTN5, TBC1D15, CEP89, RMI2, SKA2, NCAPG2, NSL1, ALMS1, POLR2M, SMC6, PPME1, POU2F1, COG4, RSRC2, PAICS, MTHFD1, FDPS, SNORD2, WDR90, EMC3, SLC9A5, XPO1,
WEE1, POLR1G, SF3B2, CENPL, ERCC6L, PMF1, H2AC15, ALG8, MMUT, ERI2, CALU, DNAAF2, MCM3, PPIG, HAUS2, CENPQ, TEX30, CENPO, NUP153, BRCA1, XRCC3, HMGN2, RBBP4, TMUB2, PHTF2,
CNOT4, EIF3D, TRA2B, KIF24, MAGOH, MFAP1, H1-2, CMC2, RECQL, RAD51C, MFSD11, DNAJC9, MAZ, FEN1, TXNDC16, DHFR, DARS2, CEP55, RFC3, MRPS11, TOE1, SASS6, LUC7L2, NEMP2, TMEM143,
HNRNPUL1, WDR62, DCK, RRM2, CBX5, PPIL4, PBK, CENPS, CDC25C, CDC20, NAP1L4, NMRAL1, HAUS5, POLA1, RNASEH2C, CSTF1, SNX5, ESYT1, TMED5, ATP5MF, H3C4, MRPL18, KIF20A, PIAS1, ZFAT,
CENPU, FOXM1, KNTC1, ALDH16A1, CKS1B, KNL1, MYBL2, HNRNPK, STAG1, H2AC4, CEP57, FANCG, OBI1, FANCI, WDR76, RPS16, SCAF4, ANAPC5, PKMYT1, FBXO48, MKI67, OIP5, C2CD3, AGFG2, NUP133,
CDT1, PSMC3IP, DSCC1, TRAIP, TIPIN, ANAPC15, TOR1AIP1, ATAD2, AURKA, BAZ1B, RIBC1, RCCD1, CEP57L1, KIF14, NUF2, LRRC40, NUP107, AFMID, MND1, WDHD1, TMEM60, FCHSD2, ZFYVE21, NPM1, ERI1,
KIF22, NDC80, MZT2A, MSH6, CDCA5, METTL18, TSLIG1, MUTYH, SMC1A, RPRD1B, TOPBP1, SUMO2, UBR7, CEP152, SLC25A19, SRSF10, SPOP, ALYREF, PIDD1, RFC5, NCAPD3, ORC6, DNA2, RMI1, KIAA1143,
TTF2, USP5, TMEM167A, IPO11, XRCC4, CMSS1, VPS35, LIN9, PCNA, RRM1, PLK4, SRSF11, POLH, H3C8, HNRNPA1, CCDC18, CEP295, TCERG1, PPM1B, UCHL5, VPS26B, PARPBP, RNF121, NCAPG, MIS18BP1,
POC1A, TUBGCP3, HNRNPD, THOC2, H3C1, DEK, BSG, GTF3C5, KIF18B, WNK1, FUS, RPPH1, PDS5A, ZCWPW1, ANAPC11, HSPA8, GPR19, ZNF689, PAQR4, RANBP1, MAD2L1, TFDP1, GTSE1, PPAT, SESN1,
HNRNPAB, TNKS, KIF20B, UHRF1, CEP120, H2AC11, H2BC7, RTEL1, SUZ12, NASP, NXT1, PCLAF, CKLF, XRCC2, H2AC7, RANBP3, SHMT1, CDCA2, PHF19, TDP1, PSMC3, KIF4A, ZGRF1, EIF4A2, PALB2,
PIM1, RBM14, ATM, SNRPB, MCM8, E2F7, DEPDC1B, EXOSC6, BIRC5, BRD9, CFAP20, GINS1, GTF2A1, LRRCC1, PLK1, CHAF1B, SETD5, RFC4, RBM15, ALDH6A1, RPA1, TRIP13, FKBP3, ESPL1, SLF1,
FAM110A, TTC9C, CNOT6, MDC1, SMPD4, UBE2T, POLQ, RBL1, ZFPL1, SHCBP1, CDCA4, SMC5, HELLS, REV1, DROSHA, UBAP2, NUP37, CSTF2T, TFAP4, FBXO5, NEIL3, DIAPH3, H4C1, PFKM, CENPF,
CASP2, KIF23, EXOSC2, ZFP91, H3C2, SLC75A1, CDKN3, SNHG1, ANP32E, UNG, MMS22L, FHOD1, FIGNL1, PTRHD1, ARHGAP11A, CENPN, SART3, CIAO2A, RO60, BLM, HSCB, NOP58, RFWD3, ZNF180, PRCP,
BUB1, RAD51AP1, MXD3, FANCA, H2AZ2, GEN1, DDX11, E2F2, H2BC12, TTK, RPA2, TMX1, PARS2, HAUS4, INCENP, CHEK1, MCM6, S100PBP, NUP85, AHCTF1, H2AC12, TPR, RAD51, LMNB1, CKAP2L,
LIN52, BORA, WTAP, SRSF7, INTS7, TRMT2A, RTTN, RNASEH2B, POLE2, TRIM37, CDC25A, DHX15, UFD1, VPS29, MCM5, RNPS1, IFT80, SAC3D1, TOP2A, PDZD11, SMCHD1, TMED1, KBTBD4, NOL8, ALDOA,
H3C3, POLA2, PIMREG, YARS1, TIAL1, DSN1, TPX2, SUMO1, NDUFS3, ING2, FAM111A, CCNT1, CCNE2, CCNF, H2AZ1, LTN1, ETAA1, MED9, SENP1, TEX14, GABPB2, SPAG5, ISCU, COX8A, CTDSPL2,
ESCO2, RFC2, SPC25, NFYA, DTL, POP7, MRPL46, MRPL51, NPAT, RPS20, E2F3, RAD18, EIF1, DCLRE1A, BRCA2, NADK2, STIL, U2SURP, MIS12, PRIM2, RACGAP1, IER2, SGO1, CENPK, DTYMK,
MAP3K7, SLC3A2, CCM2, CENPI, IPO9, MNS1, RAD9A, CNPY3, E2F8, EZH2, RAD54L, RAVER1, CDCA8, KIF15, METTL4, MTFR2, EFCAB11, CNOT9, XPO5, PTBP1, CHEK2, TIMM21, MCM7, MZT1, HAUS6,
RPS6KA5, LRR1, PLEKHJ1, SERBP1, KIF11, PRKDC, SHC1, RHNO1, ATL3, RFX1, ARHGAP19, DGCR8, EFCAB7, NEMP1, FANCC, HJURP, TMEM258, DERL2, SSRP1, IFT122, NUP214, POLE4, TMEM209, HAUS8, MPDU1,
MCM10, E2F1, TRA2A, DUT, SNRNP70, CENPW, SRSF4, MEPCE, SH3GL1, TAOK2, MGME1, GNB1L, GOLT1B, H2AC13, BRIP1, DZIP3, CENPH, ZNF473, RECQL4, LRRC14, PPP1R13L, SF3A2, DHX9, SNHG5, ADSS2,
NUDT2, DEPDC1, RHEBL1, RAD9B, H2BC3, CDCA7, SYNGR4, VPS26C, RAB8A, TK1, TYMS, ZMYND19, H2BC17, COPS3, DOP1A, RDM1, ZNF688, EIF3F, ING3, LIG1, TCP1, XPC, LOC81691, HMGB2, CENPM,
PRPF38A, MIS18A, H2AX, NET1, HELQ, NCAPD2, GMNN, FANCM, GPR137C, TBC1D31, DCAF1, RNF168, EME1, TICRR, PASK, PTGES3, CCDC138, PPP4R3A, CPAP, NFX1, PRPF40A, NCAPH2, MYC, KIF2C, POLD3,
H2BC13, GTPBP1, CEP192, FAM76B, TRIM33, MRPL27, PRR11, NUP155, TERF1, CCNA2
